Organism: Homo sapiens
Source: Alliance of Genome Resources disease annotations
Evidence codes: IEP expression pattern

Associated genes (2):
- SLC3A2 (solute carrier family 3 member 2): marker, IEP PMID:30300664
- SLC7A5 (solute carrier family 7 member 5): marker, IEP PMID:30300664

Disease: lung pleomorphic carcinoma
A pleomorphic carcinoma that is characterized by the presence of malignant glandular or squamous cells associated with malignant giant and spindle cells and that is located in the lung.
Identifier: DOID:0080899
Parent terms: is a lung carcinoma; is a pleomorphic carcinoma
